Set: Achard syndrome
Species: Homo sapiens
Database: Enrichr library Rare Diseases AutoRIF ARCHS4 Predictions
Set type: genes associated with a disease
Resource: https://amp.pharm.mssm.edu/geneshot/

Genes (200):
ABCC8, ABTB2, ACAT1, ACOD1, ACSM2B, ADCYAP1, ADH4, ADORA2A, AMPD3, ANKRD40, ANO5, APOL2, ASPM, ATF5, ATP6V0A4, BDP1, BHMT, BIRC6, BTBD18, C4BPB, CASR, CCL3, CCL3L1, CCL3L3, CCR5,
CCRL2, CD274, CD40, CD80, CD83, CENPE, CENPF, CEP350, CFLAR, CH507-9B2.2, CIROZ, CPEB4, CPS1, CSNK1A1P1, CTD-2561J22.2, CXCL2, CXCL3, CXCL8, CYCSP10, CYP4A11, CYP4A22, DDI2, DENND4A, DEPDC1, DHX58,
DNAJC24, DNAJC3, DOT1L, DUSP2, DUSP5, E2F2, ENTPD3, EP300, EPB41, ERO1B, ETV3, EXOSC6, F9, FFAR3, FNIP1, FNIP2, FXYD2, G6PC2, GCH1, GCNT4, GLRA1, GOLGA4, GPR132, GPR84, HADH,
HUWE1, IAPP, ICAM1, ICE1, IER3, IFIH1, IFNB1, IL10, IL1B, IL1RN, IL27, IL6, INS-IGF2, INSIG1, IRAK2, KCNJ1, KCNK16, KIF14, KMO, KNG1, KYNU, LARP1, LPA, LPIN2, MAFA,
MCM8, MFHAS1, MGA, MIER1, MKI67, MLXIPL, MMP19, MOB1B, MSC, NAALAD2, NEURL3, NFKB1, NFKB2, NIPAL4, NIPBL, NUCLEOLINP1, NUDT4, NUFIP2, NUP50, OASL, OR10AD1, P2RX7, PALS2, PARVB, PCMTD1,
PCNT, PCSK1, PDX1, PFKFB2, PFKFB3, PIM3, PLAUR, PLCXD3, PLG, PPP1R15B, PRELID3B, PTEN, PTGS2, PZP, QRSL1P1, RABGAP1L, RAPGEF2, RASL11A, RBM15, REL, RIF1, RIN2, RNF19B, RRAGD, SAR1B,
SCGN, SEC22B, SERPINB2, SGPP2, SHISAL2B, SLAMF1, SLAMF7, SLC12A1, SLC16A12, SLC22A1, SLC25A34, SLC30A8, SLF1, SLK, SMAD2, SMC2, SMC4, SMG1, SOCS1, SOCS3, SOD2, SUSD6, SYNE2, SYT14, TASOR,
TBC1D24, TFCP2L1, TLK1, TMED6, TMEM33, TNFAIP8, TNFSF9, TNIP1, TNIP3, TOP2A, TPR, TRAF1, TRIM58, TRIP10, TSPYL1, TXLNA, USP12, USP24, WI2-1896O14.1, YOD1, ZC3H12A, ZFX, ZNF267, ZNF483, ZNRF2
